microRNA set: dolichyl pyrophosphate Glc2Man9GlcNAc2 alpha-1,2-glucosyltransferase activity (GO:0106073)
Species: Homo sapiens
Database: miEAA, GO Annotations indirect mature

microRNAs (76):
hsa-miR-3688-5p, hsa-let-7f-1-3p, hsa-miR-30c-2-3p, hsa-miR-485-5p, hsa-miR-300, hsa-miR-433-5p, hsa-miR-215-5p, hsa-miR-6513-5p, hsa-miR-7160-5p, hsa-miR-6744-5p, hsa-miR-6089, hsa-miR-887-5p, hsa-miR-3929, hsa-miR-7153-5p, hsa-miR-3913-5p, hsa-miR-1261, hsa-miR-4728-5p, hsa-miR-6884-5p, hsa-miR-6799-5p, hsa-miR-192-5p, hsa-miR-590-3p, hsa-miR-483-5p, hsa-miR-4790-3p, hsa-miR-940, hsa-miR-149-3p,
hsa-miR-6883-5p, hsa-miR-5696, hsa-miR-6771-5p, hsa-miR-4722-5p, hsa-miR-146a-5p, hsa-miR-6808-5p, hsa-miR-450a-1-3p, hsa-miR-3689a-3p, hsa-miR-188-3p, hsa-miR-3689b-3p, hsa-miR-6772-5p, hsa-miR-7106-5p, hsa-miR-665, hsa-miR-26a-5p, hsa-miR-4775, hsa-miR-190a-3p, hsa-miR-4433a-3p, hsa-miR-30b-3p, hsa-miR-4478, hsa-miR-30c-1-3p, hsa-miR-6746-5p, hsa-miR-6779-5p, hsa-miR-5011-5p, hsa-miR-6788-5p, hsa-miR-6849-3p,
hsa-miR-186-5p, hsa-miR-6785-5p, hsa-miR-3122, hsa-miR-891a-3p, hsa-let-7a-3p, hsa-miR-381-3p, hsa-miR-3689c, hsa-miR-6780a-5p, hsa-miR-1255b-5p, hsa-miR-4729, hsa-miR-4666a-3p, hsa-let-7b-3p, hsa-miR-3133, hsa-miR-4794, hsa-miR-6893-5p, hsa-miR-664a-5p, hsa-miR-1827, hsa-miR-1273h-5p, hsa-miR-4768-3p, hsa-miR-544b, hsa-miR-4786-5p, hsa-miR-146b-5p, hsa-miR-1255a, hsa-miR-98-3p, hsa-miR-4649-3p,
hsa-miR-4733-5p
